forelimb digit 4 phalanx pre-cartilage condensation
Mus musculus, Alliance of Genome Resources curated wild-type expression

Identifier: EMAPA:17721
Parent terms: is a forelimb phalanx pre-cartilage condensation; part of forelimb digit 4 mesenchyme
Aspect: anatomical structure

Genes expressed here (2):
- Gli1 (GLI-Kruppel family member GLI1): (TS21, RNA in situ) PMID:9152005
- Sox9 (SRY (sex determining region Y)-box 9): (TS21, RNA in situ) PMID:20034107
